# nemaline myopathy 5A

Organism: Mus musculus
Source: Alliance of Genome Resources disease annotations
Evidence codes: IEA electronic annotation; TAS traceable author statement

A nemaline myopathy that has material basis in autosomal recessive inheritance of a homozygous mutation in the TNNT1 gene on chromosome 19q13, with infantile onset.

Associated genes (1):
- Tnnt1 (troponin T1, skeletal, slow): implicated, TAS (Tnnt1<tm1.2Jin>) PMID:24445317 | implicated via orthology, IEA based on TNNT1 (Hsa)

Identifier: DOID:0110936
Synonyms: Amish nemaline myopathy; ANM; NEM5; nemaline myopathy 5, Amish type; nemaline myopathy, Amish type; nemaline myopathy, caused by mutation in the troponin t1 gene
Parent terms: is a autosomal recessive disease; is a nemaline myopathy 5
